ZNF804A (zinc finger protein 804A)
Homo sapiens, ChEA3 tissue library, breast

Content: genes co-expressed with the factor in samples of this tissue

Co-expressed genes (300):
SNAPC1, E2F7, CDCA7L, SMIM13, AC009237.17, AC009238.7, HMSD, CORO1C, CIP2A, ANKRD1, NCAPG, NCEH1, EIF5A2, CENPQ, RP11-564P9.1, LAYN, SLCO1B3, SPDL1, CEP55, TOMM34, FOXQ1, TAF1B, C4orf46, PCNX4, FOXA2,
PGBD1, SMURF2, RP1-186E20.1, SYDE1, GPN3, SLC36A4, FANCE, NECTIN3, PAQR3, CTNNAL1, TRAM2, FEZ2, COL13A1, NAP1L1, AXL, PPIL1, GPATCH11, SRPK1, RGMB, IGFBPL1, PGM5P4, GMNN, CFL2, ADORA2B, NUDCD1,
KRTAP2-3, CHAC2, CYCSP6, PSMD2, STAMBPL1, TMEM156, EPDR1, BIRC2, AC009237.16, DEK, SNHG33, LPAR1, FRMD6, KIF2C, BUB3, IL11, MUSK, BAG2, HOXD1, IKBIP, C9orf40, NGF, MAP7D3, EEF1E1, BUB1,
VIM, RP11-529A4.4, AADACP1, HJURP, DEPDC1, DLGAP5, DIAPH3, EBNA1BP2, MAPK14, LRRC20, EXT1, TCF19, RPL7L1, KLHL5, SF3A3, NUF2, RGS7, LRR1, SKA3, LPXN, ANKRD13C, RP11-213G2.1, BCAT1, NDC80, CDC42EP3,
ERCC6L, PCGF6, ARHGEF28, TEAD1, SOAT1, MSANTD3, ALKBH8, DNAJC9, DDX10, CCDC68, NOG, UBASH3B, HSD17B11, KPNB1, C12orf75, MARCHF4, RP11-396M11.1, GTF2H3, POLE2, PLAC8, CCNA2, AC009238.8, TFAM, ALG1L5P, SPANXD,
RRM1, CDC20, RNF8, CKAP2L, MAD2L1, HMGB3P32, TAF5, EXTL2, ZNF699, SPANXB1, HMGA1, CCT4, TARS1, ENTR1P1, SLC35G2, CDCA8, ANTXR2, TNPO1, PALM2AKAP2, CENPI, TYMS, MGAT2, STIL, NKIRAS1, NCAPH,
BDNF, RLIG1, NPM1, FGF5, CENPA, MCMBP, PALS1, GLMN, NANP, BCCIP, TEX30, PPP1CC, MRPS10, SH2B3, NEIL3, KISS1, BTBD10, B4GALT6, RAD18, OR5K2, RAD51AP1, ABCE1, PLK4, MAPRE1, TMEM263,
CHML, AURKB, SMC3, SLC25A3, NUP88, MND1, RRM2, FAT3, CENPK, ARL13B, SHC3, ARHGEF18, EXOSC9, MKRN2, CSGALNACT2, LSM6, FOSL1, PAK1IP1, BMS1, ARHGAP11A, ZWINT, CEP57, PRKCA, VEGFC, SNRNP40,
ADAMTS12, TUBA1C, ZNF697, NOC3L, CENPU, TICAM2, HAS2, EIF4A1, PPP4R3C, STX2, GTF2A1, NUSAP1, RP11-403F21.4, SEMA3A, CCNB1, NEK7, IMPA1, DNMBP, CLIC1, THAP12P8, AC108463.2, COX7B2, PBDC1, VRK1, CLDND1,
NDC1, CENPE, SAP30, RPF1, SLC7A11, HASPIN, SHOX2, COPB1, CLCN4, STMN1, TMEM171, DDX50, TMEM92, ANLN, DSN1, DENR, GPN1, TPX2, RAB23, BYSL, NEDD1, CDK1, PGAM1, RAB28, KIF11,
ANAPC10, PRIM2, ADSL, KCTD20, GNG12, KIF18A, KIF15, PNO1, RPP30, HSPA14, IPO5, EIF2S2, DDAH1, ETV1, CEP170, HYLS1, XRCC4, CT83, CCDC82, HPCAL1, OARD1, FZD2, TXNDC9, PHF19, PELO,
C18orf54, ARL6, CYCSP24, ASNSD1, DNMT1, POLR3G, ASB1, NOAZFP, SSR1, PFN1, PSMC3IP, TLR4, CNTN5, KIFC1, ADAMTS6, MRPL33, MTMR2, CSE1L, MTCH1, COMMD8, ARHGAP29, EPHX4, EIF4A1P12, ATG4C, UCHL3
